# ER lumen protein retrieval receptor activity

Organism: Caenorhabditis elegans
Source: Gene Ontology annotations
Aspect: molecular function
Evidence codes: IBA biological aspect of ancestor; IEA electronic annotation

Binding to an endoplasmic reticulum (ER) retention sequence, a short stretch of amino acids found in a protein that acts as a signal to retain the protein within the ER.

Genes annotated directly (2):
- erd-2.1 (ER lumen protein-retaining receptor erd-2.1): enables, IEA; IBA
- erd-2.2 (ER lumen protein-retaining receptor erd-2.2): enables, IEA

Identifier: GO:0046923
Synonyms: endoplasmic reticulum retention sequence binding
Parent terms: is a signal sequence receptor activity
